Gene set: somatic recombination of immunoglobulin gene segments
Species: Homo sapiens
Database: Harmonizome dataset GO Biological Process Annotations 2025
Description: The process in which immunoglobulin genes are formed through recombination of the germline genetic elements, as known as immunoglobulin gene segments, within a single locus. (Gene Ontology, GO_0016447)
Link: http://amigo.geneontology.org/amigo/term/GO:0016447
Set type: biological process
Association: gene-biological process associations from curated gene annotations
Measurement: association by literature curation

Genes (9):
- CYREN (cell cycle regulator of NHEJ)
- LIG4 (DNA ligase 4)
- MSH2 (mutS homolog 2)
- MSH3 (mutS homolog 3)
- MSH6 (mutS homolog 6)
- NHEJ1 (non-homologous end joining factor 1)
- PRKDC (protein kinase, DNA-activated, catalytic subunit)
- TCF7L1 (transcription factor 7 like 1)
- XRCC4 (X-ray repair cross complementing 4)
